MP_ABNORMAL_T_HELPER_CELL_NUMBER
Mus musculus, MSigDB 2026.2.Mm, Mammalian Phenotype Ontology

anomaly in the number of an effector T cell that provides help in the form of secreted cytokines to other immune cells

Exact source: MP:0013761

Members (126):
Nrde2, Tgfb1, Rc3h1, Krt1, Churc1, Itfg2, Pstpip1, Tnfsf15, Tnfaip3, Cobl, Siglech, Cd5, Tnfsf12, Tnip1, Zranb1, Reg3g, Bach2, Nipsnap3a, Dcaf12, Hcar1, Tgfa, Id3, Krtap8-1, Vsig4, Entpd7,
Rasgrp3, Sox8, Tmem127, Batf, Scarf1, Col10a1, Ppp3cb, Psmb11, Arpc1b, Duoxa2, Tbx21, Nub1, Cpm, Il13ra1, Nfatc2ip, Zfp616, Spred1, Slc1a5, Fbxl3, Lig4, Il9r, Nlrp3, Serpinb9, Cnpy2, Nkg7,
Cd38, Trex1, Clock, Klk10, Ackr4, Irak3, Obox7, Zc3h12d, Adcyap1, Gmds, Card11, Apoe, Unc93b1, Il25, Tap1, Xrcc5, Pepd, Ndfip1, Cd274, Gda, Cog6, Ptpn13, Chi3l1, Bcl6, Bsg,
Copa, Rinl, Polb, Mpp1, Vps13a, Lat, Rnf128, Pcsk9, Il13, Sik3, Lgals9, Ier3, Hbs1l, Ydjc, B2m, Socs1, Pik3cd, Mbd2, Dusp14, Fnip1, Ebi3, Il17ra, Il2, Tmem126a, Pnp,
Nup210, Pip4k2c, Tmem60, 3425401B19Rik, Il4ra, Il17b, Cxcr2, Mettl5, Dph6, Klhl6, Mir155, Marchf6, Itgb2, Tlr7, Pdcd1, Irf1, Vtcn1, Trim9, Arid5a, Flt3, Stat6, Nfil3, Mmp9, Abcg5, Slc6a4,
Dcaf15
